# positive regulation of vasculogenesis

Organism: Canis lupus familiaris
Source: Gene Ontology annotations
Aspect: biological process
Evidence codes: IEA electronic annotation; ISS sequence or structural similarity

Any process that activates or increases the frequency, rate or extent of vasculogenesis.

Genes annotated directly (5):
- TMEM100 (transmembrane protein 100): involved in, IEA
- RAP1A (RAP1A, member of RAS oncogene family): involved in, IEA
- RAPGEF2 (Rap guanine nucleotide exchange factor 2): involved in, ISS
- CD34 (CD34 molecule): involved in, IEA; ISS
- DSP (desmoplakin): involved in, IEA

Identifier: GO:2001214
Synonyms: positive regulation of vascular morphogenesis
Parent terms: is a positive regulation of cell differentiation; is a regulation of vasculogenesis
Regulates: positively regulates vasculogenesis
